Organism: Homo sapiens
Source: KEA3, ARCHS4.coexp library
Content: genes co-expressed with the kinase across public RNA-seq samples

Co-expressed genes (300):
ACIN1, ADAMTS19, AFF4, AGFG1, AHCTF1, ALMS1, ANAPC1, ANKRD11, ANKRD17, ANKRD50, ANP32A, AP1G1, APPBP2, ARFGEF1, ARFGEF2, ARHGAP11A, ARHGAP35, ASB17, ASCC3, ASPM, ASXL2, ATAD2, ATMIN, ATP11B, ATXN1L,
BAZ1A, BAZ1B, BCAS3, BIRC6, BLTP2, BOD1L1, BPTF, BRD2, BRIP1, BRPF3, BRWD3, CACNG4, CAMSAP1, CANX, CAPRIN2, CBL, CBX1, CBX2, CCDC187, CCDC47, CCDC6, CCNT1, CDC25A, CDC42BPB, CDK12,
CDYL, CEP192, CEP350, CHD1, CHD2, CHD4, CHD6, CHD8, CHML, CKAP5, CLTC, CNOT1, CREBBP, CSDE1, CSE1L, CT47A6, CUL3, DDB1, DDX21, DDX42, DDX6, DHX40, DHX9, DICER1, DNAJC13,
DYNLL2, ECPAS, EEIG2, EIF3A, EIF3B, EIF4B, EIF4G1, EIF4G3, ELK4, EP300, ERBIN, ETF1, FAM120A, FAM91A1, FOXK2, FTSJ3, FXR1, GATA3, GATAD2A, GATAD2B, GCN1, GFRA1, GIGYF2, GOLGA4, GRHL2,
GSE1, GSK3B, GSPT1, GTF2I, GTF3C1, GTF3C4, HDGF, HDLBP, HEATR1, HEATR6, HECTD1, HELZ, HIPK1, HNRNPA3, HNRNPAB, HNRNPL, HNRNPU, HUWE1, ICE1, INCENP, IPO5, IPO7, IRS1, JARID2, JPT2,
KCTD3, KDM1A, KDM3A, KDM3B, KDM5B, KHSRP, KIF11, KIF23, KMT2C, KPNB1, KTN1, LARP1, LMNB1, LMNB2, LRBA, LRPPRC, LSM14B, MACF1, MAP4K4, MAPK6, MDN1, MED13, MED13L, MGA, MIB1,
MTOR, N4BP3, NBN, NCKAP1, NCOA3, NIN, NIPBL, NOP9, NPM1P27, NRAS, NSD1, NSD2, NUCKS1, NUFIP2, NUP153, NUP205, OPA1, OTUD4, PANK3, PCF11, PCM1, PDCD11, PDS5A, PHF3, PIP5K1A,
PKDREJ, PLCG2, POLA1, POLE, POLR1A, PPM1J, PPP1R15B, PPP4R2, PPP4R3A, PRC1, PRKDC, PRR14L, PRRC2C, PSMD6, PSME4, PTAR1, PTBP3, PTPN11, PURB, QSER1, RABGAP1, RACGAP1, RAD21, RAD23B, RANBP2,
RBBP6, RBM12, RBM27, RC3H2, RCC2, RIC1, RIF1, RNF169, ROCK1, ROCK2, RPS6KB1, RYK, SACK1B, SCAF8, SERBP1, SETD2, SETD5, SF3B2, SF3B3, SFPQ, SLC25A24, SLC39A6, SLK, SMARCC1, SMARCD2,
SMC1A, SMC4, SMCR8, SMG1, SMG1P1, SMG7, SP1, SPATA31F3, SPECC1L, SPOPL, SPTSSB, SRSF1, STIL, STRN, SUPT16H, SUPT6H, SYNCRIP, SYTL2, TAF1, TAF2, TANC2, TAOK1, TASOR2, TBC1D9, TCF20,
TET3, TICRR, TMEM131, TMEM64, TMPO, TNPO1, TOP1, TOPBP1, TPR, TPX2, TRIM33, TRIM37, TRIO, TRIP12, TRPM7, TRRAP, TSPAN16, TSSK6, U2SURP, UBA2, UBE3C, UBFD1, UBR4, UBR5, UBTF,
UGGT1, URI1, USP12, USP24, USP32, USP34, USP7, VIRMA, WAC, WAPL, WDFY3, WDR26, WNK1, XPO1, XPOT, YBX1, YLPM1, ZC3H11A, ZDHHC20, ZFP91, ZMYM4, ZNF217, ZNF609, ZNF664, ZRANB1

Kinase: TLK2 (tousled like kinase 2)
